GO term: negative regulation of myotube differentiation
Species: Bos taurus
Database: Gene Ontology annotations
Description: Any process that decreases the frequency, rate or extent of myotube differentiation. Myotube differentiation is the process in which a relatively unspecialized cell acquires specialized features of a myotube cell. Myotubes are multinucleated cells that are formed when proliferating myoblasts exit the cell cycle, differentiate and fuse.
Identifier: GO:0010832
Parent terms: is a regulation of myotube differentiation; is a negative regulation of striated muscle cell differentiation
Regulates: negatively regulates myotube differentiation
Aspect: biological process
Evidence codes: IEA electronic annotation

Genes annotated directly: involved in, IEA (4):
BHLHA15, BHLHE41, HDAC5, NOTCH1
